# cytoskeletal matrix organization at active zone (GO:0048789)

Organism: Homo sapiens
Source: miEAA, GO Annotations indirect mature

microRNAs (8):
- hsa-miR-670-3p
- hsa-miR-5088-5p
- hsa-miR-4446-3p
- hsa-miR-1251-3p
- hsa-miR-31-3p
- hsa-miR-3158-3p
- hsa-miR-4705
- hsa-miR-1238-3p
